HLTF
Homo sapiens, miEAA, miRTarBase mature

microRNAs (6):
hsa-miR-6758-3p hsa-miR-3664-5p hsa-miR-4742-3p hsa-miR-576-5p hsa-miR-4263 hsa-miR-145-5p
